negative regulation of mitochondrial fusion (GO:0010637)
Rattus norvegicus, miEAA, GO Annotations indirect mature

microRNAs (1):
- rno-miR-145-5p
